Organism: Rattus norvegicus
Source: Rat Genome Database disease ontology annotations
Evidence codes: ISO sequence orthology

Genes annotated directly (1):
- Tgfb1 (transforming growth factor, beta 1): ISO from OMIM; ISO from ClinVar PMID:15103729

Disease: Camurati-Engelmann disease 1
An osteosclerosis characterized by the cortical thickening of the diaphyses of the long bones that has material basis in domain-specific heterozygous mutations in the transforming growth factor-beta-1 gene (TGFB1) on chromosome 19q13.
Identifier: DOID:0061229
Synonyms: CAEND1
Parent terms: is a autosomal dominant disease; is a Camurati-Engelmann disease
